Organism: Schizosaccharomyces pombe
Source: PomBase single-locus phenotype annotations

Genes whose perturbation gives this phenotype (1):
- mcm4 (MCM DNA helicase complex subunit Mcm4): mcm4-tstd (fusion_or_chimera, Not assayed or wild type, microscopy) PMID:11854402

Phenotype: abolished protein localization to chromatin during S phase of meiotic cell cycle
A cell phenotype in which the localization of a protein to chromatin is abolished during S phase of a meiotic cell cycle.
Identifier: FYPO:0001681
Synonyms: abolished protein localisation to chromatin during S phase of meiotic cell cycle; protein localization to chromatin during S phase of meiotic cell cycle abolished
Parent terms: is a abolished protein localization to chromatin
